Organism: Homo sapiens
Source: Enrichr library Rummagene transcription factors
Set type: gene sets mined from supplementary tables of open-access papers
Resource: https://rummagene.com/

Genes (446):
NPC1L1, ZC3H12D, SPNS2, ABCA4, TPM4, DEPDC1B, RAB17, DENND2C, SFT2D2, ANKRD37, NHLRC1, MAPK4, PGRMC1, DGKK, NAV1, GDF15, PIK3R5, FAM13C, AKR1B10, H4C16, NEIL3, TM4SF1, OASL, EMC6, AKAP12,
PHEX, TGFB1, H2BC5, TGM3, VAT1L, ALS2CL, SLC22A25, SCEL, GSTZ1, THBD, PLXNC1, FAM32A, NR2F2, STYXL1, PTAR1, MSX2, CNEP1R1, SLC23A1, PPM1N, CLDN14, FAXDC2, ABCC4, GANAB, RADX, BAAT,
FAM234B, MUC2, GPT, SLC25A18, MAGEB1, ZBTB7A, H4C3, H4C9, LIPH, ITGAL, ABCA1, H2BC13, POLD4, NUGGC, LONP1, HMGCS2, H2BC6, SULT2A1, LENG9, SETD7, H2BC10, COX17, CRYBG1, NEURL3, HMOX1,
ZNF664, MAP1B, ASPHD1, SLC2A3, LTBR, PMAIP1, OPN3, LYPD6, ITGAM, ANKRD46, APOA5, MUC6, H4C14, TFPI2, VCAM1, CGNL1, TBC1D10B, NINJ2, HBQ1, SHB, CDKL5, PRMT6, CTXN1, TSHZ1, STMN1,
S100A9, H2BC8, CD38, LMTK3, ARHGAP23, TCIM, WEE1, RAD23A, HEPH, ZSWIM9, FKRP, BMP6, SYBU, SECTM1, LGR6, GOLGA2, PSTPIP2, ALB, NOLC1, H4C6, SLC22A10, NTSR1, SLC22A9, GC, CRISP3,
S100A6, FOXN4, SLC38A5, TRIM67, NUDC, MRFAP1, COL1A2, HYAL4, ITIH1, BTBD7, TOMM22, S100A14, MAGEB4, FRMD4B, SLC7A7, VAV3, VAT1, PIERCE2, IGFBP2, MRFAP1L1, DPYSL3, SPATA17, SLC6A12, PSMB9, TNFRSF9,
ARHGAP29, CSK, JAML, WDR72, CA9, IGSF9B, SERPINF2, RAB8B, UBE2W, KIF5C, A4GALT, H4C1, ARG1, FRAT2, XRN2, CUX2, DDC, CAPZA2, LGI4, AKAP5, ADCY5, CX3CL1, OAT, MAP2K6, KIF1C,
WDCP, NELL2, NEK7, HEG1, MAMSTR, NRP2, LIFR, CRLF1, RSPH1, SULT1C2, PITX3, DMD, IL17RB, SLC1A6, DHFR, HDAC11, PLIN4, IFIT2, REEP1, MUC5B, CRLF2, NOTUM, MAGEC2, NEFH, HIC1,
BCL7B, SERPIND1, MAB21L4, CXCL2, FRMD3, SARDH, TFF1, CCDC74B, APOLD1, LRIG1, PDGFRB, COL4A2, MAGEB2, ARID3B, KDM1B, SLC40A1, KRT15, IFIT1, OCLN, MAFF, CD55, ZBTB12, H4C5, NR4A1, ANKRD1,
SART1, KDM2B, ADPRHL1, RGL1, USP18, LAPTM5, TNPO1, SLC5A9, CPLX2, PTK7, PPP1R14A, BDKRB2, H4C12, H2BC11, ASB9, OR2I1, PROC, GPRC5B, GABRE, ACVR1C, PRSS23, PPP1R9B, OGFR, F12, SPEG,
SAMTOR, DUSP4, KIF9, ARL6IP1, TUFT1, IER3, AADAC, ADAMTS6, MAT1A, CFAP251, NEB, PDZK1P1, AKR1B15, PRKAA1, DRC10, ANO9, SYNGR2, ALDH8A1, PGF, EIF3F, AFAP1L2, CHGB, PAFAH1B2, SLC30A10, F7,
MBOAT1, DRP2, DHFR2, PTGS2, TESC, HCN2, CCDC9, SLC2A14, IER2, UBD, DGCR6, SLC22A8, MED11, CHDH, TXNDC12, ATP2B4, SORL1, PARP10, H2BC21, PODXL2, RGS19, PKD2L1, MCAM, CORO1A, ZG16,
MRPS34, FGL1, LBP, GPRC5A, PHLDB2, DUSP9, CDKN2B, H4C4, EREG, HABP2, DNMT3B, AK4P3, APOL6, RAB11FIP4, FRS2, SIDT1, FAM151A, KLHL8, PLA2G12B, TP53INP1, H4C8, TINAGL1, GPC5, IFIT1B, GPR137C,
NCOA4, NR4A2, TFR2, IPMK, HOXC12, PKLR, GNG7, H2BC7, ADGRD1, SLC26A1, C1S, EPO, PIWIL2, SSTR2, STRA6, SERINC5, TMC6, NIBAN1, AREG, FOXP4, EXOC3L4, KLHL15, CDKN2A, POLR3B, PDZK1,
ZMAT3, IRAG1, IGF2BP1, NCOR2, SMOX, COLEC11, RTKN2, PTGFRN, CBX6, LBH, SH2D1B, SLC16A9, IL1RN, CUL2, TBC1D9B, R3HCC1, PIPOX, USP41P, COL4A1, VOPP1, LIN7C, LEAP2, H4C15, PLSCR4, FOSB,
LOXL4, HABP4, CXCL3, ERLN, SLC17A4, BICD2, MSI1, DGCR6L, H4C13, ZSWIM4, CXCL1, GAS7, DICER1, TLE5, MYLK, SKP2, GCKR, ITGB4, H4C11, HOXC10, SULF2, PTGR1, RBP1, CNGB1, SUSD5,
MYO10, IGFBP3, RIN1, PERP, KCNF1, POLR2D, CCDC74A, SCARA5, SACK1E, EPCAM, DHX37, SMIM31, CYP17A1, TMC8, AK4, MMP11, PCK2, ARMCX1, LRRC4B, NR1H4, OSGIN1, SGK2, F13B, H2BC4, H4C2,
HDGFL2, GNG11, CCND2, PPP1R14B, CLIP4, CPEB3, ZEB2, CHST14, NCCRP1, IL1RAP, AASS, SOAT2, THBS1, TOR4A, LIPA, MICALL2, UGT1A1, FSTL1, VWA5B2, APOA1, KIF1A

Set: PMC10079833-41467 2023 37542 MOESM11 ESM.xlsx-Sheet1-Supplementary Data 10 Significantly Differentially Expressed Genes Identified In IGF2BP1-KD Cells Compared To Control Cells AR
Study: PMC10079833
